subiculum
Homo sapiens, Harmonizome dataset TISSUES Text-mining Tissue Protein Expression Evidence Scores

The zone of transition between the parahippocampal gyrus and Ammon's horn of the hippocampus. (BRENDA Tissue and Enzyme Source Ontology, BTO_0003087)

Set type: tissue
Association: protein-tissue associations from automated text-mining of biomedical literature
Measurement: association by text-mining

Genes (192):
CA4, CA13, CA1, PVALB, CA14, TECTA, CALB1, SST, FOS, RD3, CA12, CCK, HTR1A, POLR2B, GRIA1, NTS, OXTR, CALB2, SNED1, NPY, CHRNA4, ZBTB20, ACHE, APP, ADGRA1,
CHAT, MAP2, PTH2, MAPT, GAD1, CORT, HTR2C, CA3, STXBP5L, MAP1B, NPS, TTBK1, TAC1, TH, PTH2R, PDYN, NAA10, GRIN2A, PSEN1, SSTR2, TMEFF1, SDF4, GRIK1, COL19A1, SSTR3,
APLP1, SYT2, CDH9, SYP, CRH, NRGN, CDH10, STXBP5, DTNBP1, NPSR1, CA2, RAP1GDS1, TRAF2, CHGB, SEMA6B, CAPS, WFS1, GAD2, APOE, SLC17A7, APLP2, SSTR1, OPRL1, PDE1A, SSTR4,
GAL, SERF1B, SERF1A, GRIA3, LMO3, EHMT1, NR3C1, GRIK4, ARC, BCL11B, SCG2, DBH, UBQLN1, NAGA, BDNF, AP1G1, SYT3, PENK, DTNB, GRIN2B, ATP1A3, TRPC5, NEUROD6, PHF1, LHX5,
PDE11A, WWC1, GRM2, QPRT, PRKCI, SEMA3E, SLC17A6, GRIN2C, NCAN, HTR1F, ATP1A2, PDE2A, HRH3, NRG1, PTPRZ1, SUB1, PPP4C, MARCHF7, KCNC2, BACE1, GFAP, MAP1A, TARDBP, GRIN3A, TPPP,
ESR2, KCNK4, TMEFF2, SLC30A3, AVP, PDE9A, SYT4, POLR2A, GLS, DRD2, ATP1A4, SCN1B, PLXND1, RBFOX3, SMC3, LSAMP, LHX9, GRIA2, RXFP3, NGF, SLC1A2, NBPF1, DES, COX8A, CARD16,
OXT, DDN, FMR1, GLS2, TRH, CNTN6, PSENEN, NEFH, DYNLRB1, GRM8, GIPR, HTR1B, CCNG1, EPHA5, KCNC4, CDH6, SCGN, VIP, TSC22D3, SMUG1, MGAM, SEMA3A, H1-1, NDST1, GPR17,
AHSG, KCNQ3, ATP1A1, DCX, SLC22A3, RLN3, CAMK2A, OPRM1, GCNT4, PPP1R9B, FOSB, SLC1A6, ESR1, IGFBP5, SLC1A1, MME, TRHR
